pap1
Homo sapiens, Harmonizome dataset GeneRIF Biological Term Annotations

Set type: biological term
Association: gene-biological term associations from literature-supported statements describing functions of genes
Measurement: association by literature curation

Genes (7):
CIRSR, RP9, METTL9, PRPF3, PLPP1, LPIN2, PTGS2
